Organism: Mus musculus
Source: Gene Ontology annotations
Aspect: biological process
Evidence codes: IEA electronic annotation; IGI genetic interaction; IMP mutant phenotype

Genes annotated directly (4):
- Hscb (HscB iron-sulfur cluster co-chaperone): involved in, IMP PMID:32634119
- Stk3 (serine/threonine kinase 3): acts upstream of or within, IGI with Stk4 (occurs in extraembryonic component) PMID:19786569 | involved in, IEA
- Stk4 (serine/threonine kinase 4): acts upstream of or within, IGI with Stk3 (occurs in extraembryonic component) PMID:19786569 | involved in, IEA
- Thoc5 (THO complex 5): involved in, IMP PMID:20051105

Further genes annotated to more specific terms (5):
- Cdan1 (codanin 1)
- Ldb1 (LIM domain binding 1)
- Tal1 (T cell acute lymphocytic leukemia 1)
- Vegfa (vascular endothelial growth factor A)
- Zfpm1 (zinc finger protein, multitype 1)

GO term: primitive hemopoiesis
A first transient wave of blood cell production that, in vertebrates, gives rise to erythrocytes (red blood cells) and myeloid cells.
Identifier: GO:0060215
Synonyms: primitive haematopoiesis; primitive haemopoiesis
Parent terms: is a embryonic hemopoiesis
Child terms with annotated genes: hemangioblast cell differentiation (1); primitive erythrocyte differentiation (5)
